pimozide
Homo sapiens, Harmonizome dataset Guide to Pharmacology Chemical Ligands of Receptors

Link: http://www.guidetopharmacology.org/GRAC/LigandDisplayForward?ligandId=90
Set type: ligand (chemical)
Association: receptor-ligand (chemical) associations by expert curation
Measurement: association by literature curation

Genes (12):
- HRH1 (histamine receptor H1)
- KCNJ6 (potassium inwardly rectifying channel subfamily J member 6)
- KCNA10 (potassium voltage-gated channel subfamily A member 10)
- HTR1A (5-hydroxytryptamine receptor 1A)
- CACNA1G (calcium voltage-gated channel subunit alpha1 G)
- HTR6 (5-hydroxytryptamine receptor 6)
- HTR2A (5-hydroxytryptamine receptor 2A)
- DRD2 (dopamine receptor D2)
- DRD3 (dopamine receptor D3)
- CACNA1I (calcium voltage-gated channel subunit alpha1 I)
- CACNA1H (calcium voltage-gated channel subunit alpha1 H)
- HTR7 (5-hydroxytryptamine receptor 7)
